# 12606954-table1a

Organism: Homo sapiens
Source: Harmonizome dataset GeneSigDB Published Gene Signatures
Set type: PubMedID
Association: gene-PubMedID associations by PubMedID of publication reporting gene signature
Measurement: association by data aggregation

Genes (13):
- PCK2 (phosphoenolpyruvate carboxykinase 2, mitochondrial)
- TUBA3D (tubulin alpha 3d)
- SAT1 (spermidine/spermine N1-acetyltransferase 1)
- DDIT3 (DNA damage inducible transcript 3)
- CDC20 (cell division cycle 20)
- NEK2 (NIMA related kinase 2)
- KLK3 (kallikrein related peptidase 3)
- TTK (TTK protein kinase)
- TRIM16L (tripartite motif containing 16 like (pseudogene))
- IQGAP2 (IQ motif containing GTPase activating protein 2)
- S100P (S100 calcium binding protein P)
- ATF3 (activating transcription factor 3)
- CDKN3 (cyclin dependent kinase inhibitor 3)

Study: PMID:12606954
Link: http://genesigdb.org/genesigdb/signaturedetail.jsp?signatureId=12606954-table1a
